Organism: Xenopus tropicalis
Source: Gene Ontology annotations
Aspect: biological process
Evidence codes: IBA biological aspect of ancestor

Genes annotated directly (1):
- gripap1 (GRIP1 associated protein 1): involved in, IBA

GO term: regulation of recycling endosome localization within postsynapse
Any process that modulates the frequency, rate or extent of transport or maintenance of location of a postsynaptic recycling endosome within the postsynapse.
Identifier: GO:0099158
Parent terms: is a regulation of intracellular transport; is a regulation of synaptic vesicle recycling
Regulates: regulates synaptic vesicle recycling via endosome
